microcephaly, epilepsy, and diabetes syndrome 2
Danio rerio, Alliance of Genome Resources disease annotations

A microcephaly, epilepsy, and diabetes syndrome that has material basis in homozygous mutation in the YIPF5 gene on chromosome 5q31.

Identifier: DOID:0070831
Synonyms: MEDS2
Parent terms: is a microcephaly, epilepsy, and diabetes syndrome
Evidence codes: IEA electronic annotation

Associated genes (1):
- yipf5 (Yip1 domain family, member 5): implicated via orthology, IEA based on YIPF5 (Hsa)
